Organism: Homo sapiens
Source: Harmonizome dataset GO Biological Process Annotations 2015
Set type: biological process

Genes (9):
- SSBP1 (single stranded DNA binding protein 1)
- MSH6 (mutS homolog 6)
- IFIT1 (interferon induced protein with tetratricopeptide repeats 1)
- POT1 (protection of telomeres 1)
- TP53 (tumor protein p53)
- MSH3 (mutS homolog 3)
- MSH2 (mutS homolog 2)
- CHTOP (chromatin target of PRMT1)
- SIRT1 (sirtuin 1)

Gene list: regulation of helicase activity
Any process that modulates the frequency, rate or extent of helicase activity. (Gene Ontology, GO_0051095)
Link: http://amigo.geneontology.org/amigo/term/GO:0051095
